Regulation of Translation in Response to Stress (GO:0043555)
Homo sapiens, Enrichr library GO Biological Process 2026

Set type: genes annotated to a Gene Ontology biological process
Resource: http://www.geneontology.org/

Genes (10):
- RPS6KA3 (ribosomal protein S6 kinase A3)
- SLC35A4 (solute carrier family 35 member A4)
- PPP1R15A (protein phosphatase 1 regulatory subunit 15A)
- PRKCH (protein kinase C eta)
- PPP1CA (protein phosphatase 1 catalytic subunit alpha)
- RBM4 (RNA binding motif protein 4)
- ANG (angiogenin)
- EIF2S1 (eukaryotic translation initiation factor 2 subunit alpha)
- RPS6KA1 (ribosomal protein S6 kinase A1)
- KRT13 (keratin 13)
